Organism: Homo sapiens
Source: Harmonizome dataset HMDB Metabolites of Enzymes
Set type: metabolite
Association: protein-metabolite associations by manual literature curation
Measurement: association by literature curation

Genes (34):
- CPT2 (carnitine palmitoyltransferase 2)
- LPL (lipoprotein lipase)
- DGAT1 (diacylglycerol O-acyltransferase 1)
- PNPLA4 (patatin like domain 4, phospholipase and triacylglycerol lipase)
- APOA1 (apolipoprotein A1)
- PNLIPRP2 (pancreatic lipase related protein 2 (gene/pseudogene))
- MGLL (monoglyceride lipase)
- CES1 (carboxylesterase 1)
- PNLIP (pancreatic lipase)
- APOC3 (apolipoprotein C3)
- CETP (cholesteryl ester transfer protein)
- MOGAT2 (monoacylglycerol O-acyltransferase 2)
- APOB (apolipoprotein B)
- CPT1A (carnitine palmitoyltransferase 1A)
- PNLIPRP1 (pancreatic lipase related protein 1)
- PLB1 (phospholipase B1)
- LIPA (lipase A, lysosomal acid type)
- P4HB (prolyl 4-hydroxylase subunit beta)
- MTTP (microsomal triglyceride transfer protein)
- CEL (carboxyl ester lipase)
- LIPF (lipase F, gastric type)
- LIPG (lipase G, endothelial type)
- CPT1B (carnitine palmitoyltransferase 1B)
- SLC27A1 (solute carrier family 27 member 1)
- LIPC (lipase C, hepatic type)
- DGAT2 (diacylglycerol O-acyltransferase 2)
- APOA5 (apolipoprotein A5)
- LIPE (lipase E, hormone sensitive type)
- CD36 (CD36 molecule (CD36 blood group))
- MOGAT1 (monoacylglycerol O-acyltransferase 1)
- MOGAT3 (monoacylglycerol O-acyltransferase 3)
- PNPLA3 (patatin like domain 3, 1-acylglycerol-3-phosphate O-acyltransferase)
- APOE (apolipoprotein E)
- APOA4 (apolipoprotein A4)

Gene list: TG(20:3n6/16:1(9Z)/22:5(7Z,10Z,13Z,16Z,19Z))
Link: http://www.hmdb.ca/metabolites/HMDB53758
